Sesn2
Mus musculus, miEAA, NPInter mature

microRNAs (9):
mmu-miR-802-5p, mmu-miR-23a-3p, mmu-miR-27a-3p, mmu-miR-484, mmu-miR-705, mmu-miR-23b-3p, mmu-miR-27b-3p, mmu-miR-1938, mmu-miR-1982-3p
